PMC2854285__F1
Homo sapiens, Harmonizome dataset PFOCR Pathway Figure Associations 2023

mTOR and cancer: many loops in one pathway (Pathway Figure Optical Character Recognition, )

Study: PMC2854285
Link: https://pfocr.wikipathways.org/figures/PMC2854285__F1.html
Set type: pathway

Genes (9):
BAD, DEPTOR, MTOR, PDK1, PTEN, RHEB, RICTOR, TSC1, TSC2
